carbonyl reductase (NADPH) activity
Gallus gallus, Gene Ontology annotations

Catalysis of the reaction: a secondary alcohol + NADP+ = a ketone + H+ + NADPH.

Identifier: GO:0004090
Parent terms: is a alcohol dehydrogenase (NADP+) activity
Aspect: molecular function
Evidence codes: IBA biological aspect of ancestor; IEA electronic annotation; ISS sequence or structural similarity

Genes annotated directly (5):
- CBR3 (carbonyl reductase 3): enables, IEA; IBA
- DCXR (dicarbonyl and L-xylulose reductase): enables, IBA
- DHRS7 (dehydrogenase/reductase 7): enables, IEA
- DHRS4 (dehydrogenase/reductase 4): enables, IBA
- KCNAB1 (potassium voltage-gated channel subfamily A member regulatory beta subunit 1): enables, ISS; IEA
